intrinsic apoptotic signaling pathway in response to hypoxia
Macaca mulatta, Gene Ontology annotations

The series of molecular signals in which an intracellular signal is conveyed to trigger the apoptotic death of a cell. The pathway is induced in response to hypoxia (lowered oxygen tension). Hypoxia, defined as a decline in O2 levels below normoxic levels of 20.8 - 20.95%, results in metabolic adaptation at both the cellular and organismal level. The pathway ends when the execution phase of apoptosis is triggered.

Identifier: GO:1990144
Parent terms: is a intrinsic apoptotic signaling pathway; part of cellular response to hypoxia
Aspect: biological process
Evidence codes: IEA electronic annotation

Genes annotated directly (1):
- ATF2 (activating transcription factor 2): involved in, IEA
